# HOXA11 (homeobox A11)

Organism: Homo sapiens
Source: ChEA3 tissue library, endocrine glands
Content: genes co-expressed with the factor in samples of this tissue

Co-expressed genes (300):
KRT18P54, RP11-330M2.4, AMD1, YWHAG, VCX3B, CEND1, SOCS4, MCM7, TFRC, RBL1, MAGEA12, PTGS2, SLC6A8, ZNF625-ZNF20, CSAG1, NCR3LG1, VCX3A, ZNF680P1, CYCS, RALGAPA1P1, GPNMB, PVR, RP11-959I15.1, HACD2, PNP,
ZNF887P, SGPP1, RP11-1070B7.2, MAGEA2B, CTD-2561J22.2, HDGFL1, SHOX2, CD70, ZNF367, MYH13, MAGEC2, DYRK3, FAM111B, NAMPTP1, ULBP3, ADM, ZNF398, OR2W6P, RP4-814D15.1, STRIP2, SCG2, IFIT2, AC073091.2, RP11-30H9.1, RP3-407E4.4,
RP11-272L13.4, IFRD1, GPR3, ONECUT2, RHEB, NDUFB8P1, AC004980.10, SUCLA2P2, PTGER2, PAGE2, CDC25A, CXCL2, ARRDC3, GCNT1P2, BAZ1B, SRPK2, HES4, SLC39A14, EZH2, HIF1A, DTL, PCSK1, MAGEA1, SYT1, HASPIN,
KRTAP19-1, ATAD2, NAMPT, RP1-106C24.1, HELLS, GNG12, ZBTB11, VMA21, AC018463.4, RAB8B, CFHR3, MTPN, MAGEA2, OR2B6, ZNF844, SERPINB2, LAMP2, CTD-2114J12.1, ODC1, RBM24, HAPLN1, IL19, CGA, DUTP2, HNRNPA1P29,
HEPACAM2, INSYN2A, SAR1A, TNFAIP6, PAGE5, TET1P1, OR2L1P, TRIM9, SLC25A1P5, C2orf66, RRAGD, RHOQP1, CSAG4, E2F1, RCOR1, XRCC3, ATP6V1D, HRK, TAF9, PCDH10, KCNG3, SEPTIN7P6, ZNF433, OR2B2, MTND4P32,
RSPO3, ARF1P3, RAB5IF, THAP12P3, RRN3, ADCY8, CRYZP1, MAGEA3, MRPS18BP2, ZNF878, CTB-152G17.5, VGF, ISL2, ZNF443, EIF4A2P2, ARHGAP5, MKLN1, NUP58, RP11-272L13.2, FERMT2, PSEN1, VDAC1P12, PDE12, AHR, NUFIP2,
CDK2, COX6A1P2, C4orf46, GNAT3, PPM1AP1, ZNF473, MCM10, KHDRBS3, EREG, C9orf153, LBP, SLC19A2, TMEM38A, OR2W2P, NF1P4, CXADR, CDC6, YES1, ZNF441, WDR76, MDFIC, RP11-39C10.1, OR52E4, RP11-225N10.3, RP11-235P11.1,
TFPI2, FSTL5, RAD17P2, CXCL5, RP11-753G20.2, RP3-406C18.2, AC002075.3, CTBP2P8, MTND5P26, GUCY2F, TIPARP, RP11-1012A1.7, PPP1R3C, PI4K2A, CTC-429C10.7, ZNF35, PAICSP1, FANCB, BATF3, CYCSP23, GNG11, DSCR4, SLC4A10, ZNF816-ZNF321P, CDH24,
NCAPG2, PEG10, AKAP9, EGFL6, PSMD8, TMEM38B, FANCA, CTDSPL2, MAGEA5P, MTAPP1, H4C14, RPL31P58, WDR49, CYP7A1, BRI3, FBXO33, KLHDC10, SMURF1, OTOGL, SLC16A1, CHD1, GVINP2, XRCC2, ZNF146, TMSB10,
ZNF184, TRPC4, FRAT2, KLHL25, MAGEA9B, CEP152, GARRE1, CTD-2006C1.10, ZC3H12A, KLF10, PCDH20, NUP153, NEU1, KLHL15, HMGB1P14, CDC42, ZNF627, INTS4P2, ZNF136, RNGTT, LRRC59, MYH4, MAD2L2, CDKN2AIP, DSCR8,
NPAT, NBPF26, RP11-259G18.2, TLCD3A, PAQR3, KRT75, TWSG1, LRRC66, TUBB2A, P2RX6P, ACSL4, OCLM, ZNF823, ATG4D, CTD-2540L5.9, ZNF695, RP11-507K12.1, USP36, ZNF700, SLC31A1, PDHA1P1, CCNE2, ZNF730, MEX3D, POLR3D,
RIMBP3C, BAG4, RP11-173G21.1, AC002429.5, ZNF44, RP11-144H23.2, MMP16, VAPA, RPS6KA3, RP11-406H23.5, HBS1L, KPNA4, TRMT61A, KLHL26, ZBTB10, RP11-403B2.10, ORC1, SDCBP, KCTD7, PTPRO, IL23R, RP11-18B3.2, ZNF14, ZSCAN22, OR52E5
